Phenotype: resistance to chemicals: decreased (phleomycin D1)
Species: Saccharomyces cerevisiae S288C
Database: Saccharomyces Genome Database phenotype annotations
Parent terms: is a resistance to chemicals: decreased

Genes whose perturbation gives this phenotype (215):
- PEP12: null, homozygous diploid, systematic mutation set PMID:24360837; null, homozygous diploid, systematic mutation set PMID:25756177
- GTR1: null, homozygous diploid, systematic mutation set PMID:25756177
- PEP7: null, homozygous diploid, systematic mutation set PMID:24360837; null, homozygous diploid, systematic mutation set PMID:25756177
- HRB1: null, heterozygous diploid, systematic mutation set PMID:24360837
- PHO2: null, homozygous diploid, systematic mutation set PMID:25756177
- YPT7: null, homozygous diploid, systematic mutation set PMID:24360837
- GGA2: null, homozygous diploid, systematic mutation set PMID:24360837; null, homozygous diploid, systematic mutation set PMID:25756177
- GVP36: null, homozygous diploid, systematic mutation set PMID:25756177
- KIN3: null, heterozygous diploid, systematic mutation set PMID:24360837
- PEP3: null, homozygous diploid, systematic mutation set PMID:25756177
- MNL2 (putative mannosidase MNL2): null, homozygous diploid, systematic mutation set PMID:24360837
- VPS1: null, homozygous diploid, systematic mutation set PMID:24360837; null, homozygous diploid, systematic mutation set PMID:25756177
- YPR050C: null, homozygous diploid, systematic mutation set PMID:24360837
- VPS28: null, homozygous diploid, systematic mutation set PMID:24360837
- SBE22: null, heterozygous diploid, systematic mutation set PMID:24360837
- RFA1: reduction of function, classical genetics PMID:37140030
- PMP3: null, homozygous diploid, systematic mutation set PMID:24360837
- UBP13: null, homozygous diploid, systematic mutation set PMID:25756177
- RSC8 (Rsc8p): null, heterozygous diploid, systematic mutation set PMID:24360837
- YLR171W: null, homozygous diploid, systematic mutation set PMID:24360837
- SOD1 (superoxide dismutase SOD1): null, homozygous diploid, systematic mutation set PMID:25756177
- ARL1: null, homozygous diploid, systematic mutation set PMID:25756177
- NMT1: null, heterozygous diploid, systematic mutation set PMID:25756177
- RTC6: null, homozygous diploid, systematic mutation set PMID:25756177
- LGE1: null, homozygous diploid, systematic mutation set PMID:25756177
- HUR1: null, homozygous diploid, systematic mutation set PMID:25756177
- YDR455C: null, homozygous diploid, systematic mutation set PMID:25756177
- CAX4: null, homozygous diploid, systematic mutation set PMID:25756177
- IMP21 (Imp21p): null, heterozygous diploid, systematic mutation set PMID:24360837; null, homozygous diploid, systematic mutation set PMID:25756177
- VPS36: null, homozygous diploid, systematic mutation set PMID:24360837
- LPD1: null, homozygous diploid, systematic mutation set PMID:25756177
- MET30: null, heterozygous diploid, systematic mutation set PMID:25756177
- ASF1: null, classical genetics PMID:16143623
- FHL1: null, heterozygous diploid, systematic mutation set PMID:24360837
- RAD6: null, homozygous diploid, systematic mutation set PMID:25756177
- MTC6: null, homozygous diploid, systematic mutation set PMID:25756177
- PTR3 (Ptr3p): null, heterozygous diploid, systematic mutation set PMID:25756177
- MRF1: null, heterozygous diploid, systematic mutation set PMID:24360837
- ATP14 (F1F0 ATP synthase subunit h): null, heterozygous diploid, systematic mutation set PMID:24360837
- VPS3: null, homozygous diploid, systematic mutation set PMID:24360837; null, homozygous diploid, systematic mutation set PMID:25756177
- ELO3 (fatty acid elongase ELO3): null, homozygous diploid, systematic mutation set PMID:25756177
- PPH3: null, homozygous diploid, systematic mutation set PMID:24360837
- VPS30: null, homozygous diploid, systematic mutation set PMID:24360837
- SET6: null, heterozygous diploid, systematic mutation set PMID:24360837
- NUP170: null, homozygous diploid, systematic mutation set PMID:25756177
- APL2: null, homozygous diploid, systematic mutation set PMID:24360837
- SNF8: null, homozygous diploid, systematic mutation set PMID:24360837
- COG1: null, homozygous diploid, systematic mutation set PMID:25756177
- GEP7: null, homozygous diploid, systematic mutation set PMID:25756177
- TRS85: null, homozygous diploid, systematic mutation set PMID:24360837
- MSI1 (Msi1p): null, homozygous diploid, systematic mutation set PMID:25756177
- ISF1: null, heterozygous diploid, systematic mutation set PMID:24360837
- NAT1: null, homozygous diploid, systematic mutation set PMID:25756177
- MUS81: null, homozygous diploid, systematic mutation set PMID:25756177
- VPS13: null, homozygous diploid, systematic mutation set PMID:24360837
- ERG2: null, homozygous diploid, systematic mutation set PMID:25756177
- APM3: null, homozygous diploid, systematic mutation set PMID:24360837
- SRO7: null, homozygous diploid, systematic mutation set PMID:24360837
- SPC105 (kinetochore-microtubule binding complex subunit SPC105): null, heterozygous diploid, systematic mutation set PMID:24360837
- SFB3: null, homozygous diploid, systematic mutation set PMID:25756177
- RGP1: null, homozygous diploid, systematic mutation set PMID:25756177
- MON1: null, homozygous diploid, systematic mutation set PMID:25756177
- ROT2: null, homozygous diploid, systematic mutation set PMID:24360837; null, homozygous diploid, systematic mutation set PMID:25756177
- RPL12B: null, homozygous diploid, systematic mutation set PMID:25756177
- RIC1: null, homozygous diploid, systematic mutation set PMID:25756177
- ZUO1: null, homozygous diploid, systematic mutation set PMID:24360837; null, homozygous diploid, systematic mutation set PMID:25756177
- YEH2: null, classical genetics, zeocin hypersensitive PMID:37303233
- AGE2 (GTPase-activating protein AGE2): null, homozygous diploid, systematic mutation set PMID:24360837
- SSZ1: null, homozygous diploid, systematic mutation set PMID:24360837; null, homozygous diploid, systematic mutation set PMID:25756177
- TRR1: null, heterozygous diploid, systematic mutation set PMID:25756177
- PSY2: null, homozygous diploid, systematic mutation set PMID:24360837
- YGR237C: null, heterozygous diploid, systematic mutation set PMID:24360837; null, homozygous diploid, systematic mutation set PMID:24360837
- LAS21: null, homozygous diploid, systematic mutation set PMID:25756177
- RVS161: null, homozygous diploid, systematic mutation set PMID:24360837; null, homozygous diploid, systematic mutation set PMID:25756177
- SNU56: null, heterozygous diploid, systematic mutation set PMID:25756177
- PIN2: null, homozygous diploid, systematic mutation set PMID:25756177
- ECO1: conditional, classical genetics, semi-permissive temperature (33°C), severely reduced growth on plates supplemented with zeocin, a DSB inducer PMID:34897432
- SYS1: null, homozygous diploid, systematic mutation set PMID:25756177
- RAD51: null, heterozygous diploid, systematic mutation set PMID:24360837; null, homozygous diploid, systematic mutation set PMID:25756177
- CRD1: null, homozygous diploid, systematic mutation set PMID:25756177
- SWI6: null, homozygous diploid, systematic mutation set PMID:25756177
- CCZ1: null, homozygous diploid, systematic mutation set PMID:24360837
- VPS8: null, homozygous diploid, systematic mutation set PMID:24360837
- GDA1: null, homozygous diploid, systematic mutation set PMID:24360837
- AIM4: null, homozygous diploid, systematic mutation set PMID:25756177
- YDR524C-B: null, homozygous diploid, systematic mutation set PMID:25756177
- MMS4 (Mms4p): null, homozygous diploid, systematic mutation set PMID:24360837; null, homozygous diploid, systematic mutation set PMID:25756177
- SAM4: null, heterozygous diploid, systematic mutation set PMID:24360837
- MAK3: null, homozygous diploid, systematic mutation set PMID:24360837
- VPS33: null, homozygous diploid, systematic mutation set PMID:25756177
- APL5: null, homozygous diploid, systematic mutation set PMID:24360837; null, homozygous diploid, systematic mutation set PMID:25756177
- RTS1: null, classical genetics PMID:31781172
- PRP11: null, heterozygous diploid, systematic mutation set PMID:24360837
- RAD5: null, homozygous diploid, systematic mutation set PMID:24360837; null, homozygous diploid, systematic mutation set PMID:25756177
- STP22 (ubiquitin-binding ESCRT-I subunit protein STP22): null, homozygous diploid, systematic mutation set PMID:24360837
- VIR1 (Vir1p): null, homozygous diploid, systematic mutation set PMID:25756177
- AFT2: null, heterozygous diploid, systematic mutation set PMID:24360837
- HAL5: null, heterozygous diploid, systematic mutation set PMID:24360837; null, homozygous diploid, systematic mutation set PMID:24360837
- TUP1: null, homozygous diploid, systematic mutation set PMID:25756177
- BFR1 (Bfr1p): null, homozygous diploid, systematic mutation set PMID:25756177
- YPT31: null, homozygous diploid, systematic mutation set PMID:25756177
- VPS74: null, homozygous diploid, systematic mutation set PMID:24360837
- NUP60: null, homozygous diploid, systematic mutation set PMID:25756177
- SEC26: null, heterozygous diploid, systematic mutation set PMID:24360837
- YDR157W: null, homozygous diploid, systematic mutation set PMID:25756177
- SND3: null, homozygous diploid, systematic mutation set PMID:25756177
- VPS52: null, homozygous diploid, systematic mutation set PMID:25756177
- ANP1 (Anp1p): null, homozygous diploid, systematic mutation set PMID:25756177
- RAD50: null, homozygous diploid, systematic mutation set PMID:25756177
- MEC1: reduction of function, classical genetics PMID:34569643
- XRS2: null, homozygous diploid, systematic mutation set PMID:25756177
- SAC7: null, homozygous diploid, systematic mutation set PMID:25756177
- ELO2: null, homozygous diploid, systematic mutation set PMID:25756177
- MCM2: null, heterozygous diploid, systematic mutation set PMID:24360837
- RSN1 (Rsn1p): null, heterozygous diploid, systematic mutation set PMID:24360837
- HSP12: null, classical genetics PMID:39907841
- RAD54 (DNA-dependent ATPase RAD54): null, homozygous diploid, systematic mutation set PMID:24360837; null, homozygous diploid, systematic mutation set PMID:25756177
- SWF1: null, homozygous diploid, systematic mutation set PMID:25756177
- MDM12: null, homozygous diploid, systematic mutation set PMID:25756177
- VPS41: null, homozygous diploid, systematic mutation set PMID:24360837
- VPS45 (Vps45p): null, homozygous diploid, systematic mutation set PMID:25756177
- VPS51 (Vps51p): null, homozygous diploid, systematic mutation set PMID:25756177
- RPL13B (60S ribosomal protein eL13 RPL13B): null, homozygous diploid, systematic mutation set PMID:25756177
- YPL261C (uncharacterized protein): null, heterozygous diploid, systematic mutation set PMID:24360837
- SAM37: null, homozygous diploid, systematic mutation set PMID:25756177
- GEP4: null, homozygous diploid, systematic mutation set PMID:25756177
- CDC19: null, heterozygous diploid, systematic mutation set PMID:25756177
- RAD3: null, heterozygous diploid, systematic mutation set PMID:25756177
- CHS5: null, homozygous diploid, systematic mutation set PMID:24360837; null, homozygous diploid, systematic mutation set PMID:25756177
- CNM67 (Cnm67p): null, homozygous diploid, systematic mutation set PMID:25756177
- SCT1: null, homozygous diploid, systematic mutation set PMID:25756177
- VAM7: null, homozygous diploid, systematic mutation set PMID:24360837; null, homozygous diploid, systematic mutation set PMID:25756177
- SAE2: null, homozygous diploid, systematic mutation set PMID:24360837
- APQ13: null, homozygous diploid, systematic mutation set PMID:25756177
- MCD1: conditional, classical genetics, semi-permissive temperature (31°C), growth is almost completely abolished on plates supplemented with zeocin, a DSB inducer PMID:34897432
- RCY1: null, homozygous diploid, systematic mutation set PMID:25756177
- RAD59: null, homozygous diploid, systematic mutation set PMID:24360837; null, homozygous diploid, systematic mutation set PMID:25756177
- VAM6: null, homozygous diploid, systematic mutation set PMID:24360837
- ALG5: null, heterozygous diploid, systematic mutation set PMID:24360837
- SAC1: null, homozygous diploid, systematic mutation set PMID:25756177
- YNL296W: null, homozygous diploid, systematic mutation set PMID:25756177
- SLM4: null, homozygous diploid, systematic mutation set PMID:25756177
- SKN7: null, homozygous diploid, systematic mutation set PMID:24360837
- VPS27: null, homozygous diploid, systematic mutation set PMID:24360837
- VID22: null, homozygous diploid, systematic mutation set PMID:25756177
- PER1: null, homozygous diploid, systematic mutation set PMID:25756177
- VPS24 (ESCRT-III subunit protein VPS24): null, homozygous diploid, systematic mutation set PMID:24360837
- PBP1: null, homozygous diploid, systematic mutation set PMID:25756177
- FMP45: null, classical genetics, hypersensitivity to DNA double-strand break inducer, zeocin (phleomycin D1); sensitivity is further  PMID:41386832
- BEM2: null, homozygous diploid, systematic mutation set PMID:25756177
- MEH1: null, homozygous diploid, systematic mutation set PMID:25756177
- RAD52: null, heterozygous diploid, systematic mutation set PMID:24360837; null, homozygous diploid, systematic mutation set PMID:25756177; null, classical genetics, Zeocin is a formulation of phleomycin D1 PMID:29078282; 1 more
- YDL118W: null, homozygous diploid, systematic mutation set PMID:25756177
- CAJ1: null, homozygous diploid, systematic mutation set PMID:24360837
- CDC20: null, heterozygous diploid, systematic mutation set PMID:25756177
- SRB5: null, homozygous diploid, systematic mutation set PMID:25756177
- DPB11: conditional, classical genetics, permissive temperature (25°C), specific sensitivity to zeocin (and not to 4NQO, HU, CPT and MMS) suggests a specific defect in DSB  PMID:21130053
- APM1: null, homozygous diploid, systematic mutation set PMID:24360837
- CNE1: null, homozygous diploid, systematic mutation set PMID:25756177
- RPB9: null, homozygous diploid, systematic mutation set PMID:25756177
- NPL6 (Npl6p): null, homozygous diploid, systematic mutation set PMID:25756177
- ARF1: null, homozygous diploid, systematic mutation set PMID:24360837; null, homozygous diploid, systematic mutation set PMID:25756177
- DID2: null, homozygous diploid, systematic mutation set PMID:24360837
- VPS38: null, homozygous diploid, systematic mutation set PMID:24360837
- YAR047C: null, heterozygous diploid, systematic mutation set PMID:24360837
- RPL20A: null, homozygous diploid, systematic mutation set PMID:25756177
- SEH1: null, homozygous diploid, systematic mutation set PMID:25756177
- ISC1: null, homozygous diploid, systematic mutation set PMID:25756177
- FCF1 (rRNA-processing protein FCF1): null, heterozygous diploid, systematic mutation set PMID:25756177
- SWA2: null, homozygous diploid, systematic mutation set PMID:25756177
- THS1: null, heterozygous diploid, systematic mutation set PMID:24360837
- YKL136W: null, homozygous diploid, systematic mutation set PMID:24360837
- GAS1: null, classical genetics PMID:39907841
- AAD14: null, heterozygous diploid, systematic mutation set PMID:24360837
- RPL27A: null, homozygous diploid, systematic mutation set PMID:25756177
- VPS501 (sorting nexin family protein): null, heterozygous diploid, systematic mutation set PMID:24360837
- HTL1: null, homozygous diploid, systematic mutation set PMID:25756177
- TRK1: null, homozygous diploid, systematic mutation set PMID:24360837; null, homozygous diploid, systematic mutation set PMID:25756177
- VPS9: null, homozygous diploid, systematic mutation set PMID:24360837
- YDL034W: null, heterozygous diploid, systematic mutation set PMID:24360837
- RAD55: null, homozygous diploid, systematic mutation set PMID:24360837; null, homozygous diploid, systematic mutation set PMID:25756177
- RAD57: null, homozygous diploid, systematic mutation set PMID:24360837; null, homozygous diploid, systematic mutation set PMID:25756177
- HEM25: null, homozygous diploid, systematic mutation set PMID:25756177
- YIL067C: null, homozygous diploid, systematic mutation set PMID:24360837
- DAL81: null, homozygous diploid, systematic mutation set PMID:25756177
- MAK10 (Mak10p): null, homozygous diploid, systematic mutation set PMID:24360837
- TOP3: null, homozygous diploid, systematic mutation set PMID:25756177
- PEF1: null, homozygous diploid, systematic mutation set PMID:24360837
- PLC1: null, homozygous diploid, systematic mutation set PMID:25756177
- YPT6: null, homozygous diploid, systematic mutation set PMID:25756177
- NHX1: null, homozygous diploid, systematic mutation set PMID:25756177
- HYR1: null, homozygous diploid, systematic mutation set PMID:25756177
- GUP1: null, homozygous diploid, systematic mutation set PMID:25756177
- YBT1: null, heterozygous diploid, systematic mutation set PMID:24360837; null, homozygous diploid, systematic mutation set PMID:24360837
- ARL3: null, homozygous diploid, systematic mutation set PMID:25756177
- CWH41: null, homozygous diploid, systematic mutation set PMID:24360837; null, homozygous diploid, systematic mutation set PMID:25756177
- SRS2: null, homozygous diploid, systematic mutation set PMID:25756177
- RPN4: null, homozygous diploid, systematic mutation set PMID:25756177
- SAT4: null, homozygous diploid, systematic mutation set PMID:24360837
- PSY4: null, homozygous diploid, systematic mutation set PMID:24360837
- TRL1: null, heterozygous diploid, systematic mutation set PMID:25756177
- TPN1: null, homozygous diploid, systematic mutation set PMID:25756177
- SWM2 (Swm2p): null, homozygous diploid, systematic mutation set PMID:25756177
- VPS63: null, homozygous diploid, systematic mutation set PMID:25756177
- INP53: null, homozygous diploid, systematic mutation set PMID:24360837
- ARP6 (Arp6p): null, homozygous diploid, systematic mutation set PMID:25756177
- CAC2: null, classical genetics PMID:16143623
- SGS1: null, homozygous diploid, systematic mutation set PMID:25756177
- SPT16 (chromatin-remodeling protein SPT16): null, heterozygous diploid, systematic mutation set PMID:24360837
- VPS20: null, homozygous diploid, systematic mutation set PMID:24360837
- APL6: null, homozygous diploid, systematic mutation set PMID:24360837
- PIN4: null, homozygous diploid, systematic mutation set PMID:24360837; null, homozygous diploid, systematic mutation set PMID:25756177
- CTF8: null, homozygous diploid, systematic mutation set PMID:25756177
- FKS1: null, heterozygous diploid, systematic mutation set PMID:24360837
- CDC28: null, heterozygous diploid, systematic mutation set PMID:25756177
